DNAJC11
Homo sapiens, miEAA, NPInter mature

microRNAs (28):
- hsa-miR-1263
- hsa-miR-1288-3p
- hsa-miR-130a-3p
- hsa-miR-1910-5p
- hsa-miR-193b-3p
- hsa-miR-23a-3p
- hsa-miR-23b-3p
- hsa-miR-23c
- hsa-miR-298
- hsa-miR-3163
- hsa-miR-3202
- hsa-miR-320a-3p
- hsa-miR-320b
- hsa-miR-320c
- hsa-miR-320d
- hsa-miR-320e
- hsa-miR-324-3p
- hsa-miR-340-3p
- hsa-miR-369-3p
- hsa-miR-374a-3p
- hsa-miR-374b-3p
- hsa-miR-410-3p
- hsa-miR-4288
- hsa-miR-509-3-5p
- hsa-miR-509-3p
- hsa-miR-587
- hsa-miR-632
- hsa-miR-889-3p
